activation of GTPase activity
Danio rerio, Gene Ontology annotations

Any process that initiates the activity of an inactive GTPase through the replacement of GDP by GTP.

Identifier: GO:0090630
Parent terms: is a positive regulation of GTPase activity
Aspect: biological process
Evidence codes: ISS sequence or structural similarity

Genes annotated directly (2):
- scrib (scribble planar cell polarity protein): involved in, ISS
- tbc1d7 (TBC1 domain family, member 7): involved in, ISS
